Organism: Homo sapiens
Source: Rat Genome Database disease ontology annotations
Evidence codes: EXP inferred from experiment; IAGP association of genotype and phenotype

Genes annotated directly (2):
- BAP1 (BRCA1 associated deubiquitinase 1): IAGP from ClinVar PMID:21874000
- PC: EXP from CTD; IAGP from ClinVar; IAGP from OMIM; 9 more

Disease: pyruvate carboxylase deficiency disease
A carbohydrate metabolic disorder that is characterized by deficiency of pyruvate carboxylase causing decreased utilization of carbohydrates and toxic accumulation of lactic acid, possibly has symptom periodic lactate elevations, gastrointestinal upset, neonatal onset of metabolic acidosis, failure to thrive, developmental delay, seizures, death, and has material basis in autosomal recessive inheritance of mutation in the PC gene, which encodes pyruvate carboxylase, a critical protein in the citric acid cycle and in gluconeogenesis.
Identifier: DOID:3651
Synonyms: ataxia with lactic acidosis 2; ataxia with lactic acidosis II; deficiency of pyruvic carboxylase; PC deficiency; PC-RELATED CONDITION; pyruvate carboxylase deficiency
Parent terms: is a carbohydrate metabolic disorder; is a mitochondrial metabolism disease; is a Pyruvate Metabolism, Inborn Errors; is a Metabolic Brain Diseases, Inborn
Child terms with annotated genes: Leigh Necrotizing Encephalopathy due to Pyruvate Carboxylase Deficiency (1)
